dpysl2
Homo sapiens, Harmonizome dataset GeneRIF Biological Term Annotations

dihydropyrimidinase-like 2. This gene encodes a member of the collapsin response mediator protein family. Collapsin response mediator proteins form homo- and hetero-tetramers and facilitate neuron guidance, growth and polarity. The encoded protein promotes microtubule assembly and is required for Sema3A-mediated growth cone collapse, and also plays a role in synaptic signaling through interactions with calcium channels. This gene has been implicated in multiple neurological disorders, and hyperphosphorylation of the encoded protein may play a key role in the development of Alzheimer's disease. Alternatively spliced transcript variants encoding multiple isoforms have been observed for this gene. [provided by RefSeq, Sep 2011] (NCBI Entrez Gene Database, 1808)

Set type: biological term
Association: gene-biological term associations from literature-supported statements describing functions of genes
Measurement: association by literature curation

Genes (2):
CNP, DPYSL2
